# nephronophthisis 14

Organism: Mus musculus
Source: Alliance of Genome Resources disease annotations
Evidence codes: IEA electronic annotation

A nephronophthisis that has material basis in homozygous mutation in the ZNF423 gene on chromosome 16q12.1.

Associated genes (1):
- Zfp423 (zinc finger protein 423): implicated via orthology, IEA based on ZNF423 (Hsa)

Identifier: DOID:0111122
Synonyms: NPHP14
Parent terms: is a Joubert syndrome; is a nephronophthisis
